autosomal dominant intellectual developmental disorder 43
Homo sapiens, Rat Genome Database disease ontology annotations

An autosomal dominant intellectual developmental disorder characterized by delayed psychomotor development with impaired intellectual development and poor speech, hypotonia, and nonspecific dysmorphic features that has material basis in an autosomal dominant mutation of the HIVEP2 gene on chromosome 6q24.2.

Identifier: DOID:0070073
Synonyms: autosomal dominant mental retardation 43; autosomal dominant non-syndromic intellectual disability 43; intellectual disability, autosomal dominant 43; MRD43
Parent terms: is a autosomal dominant intellectual developmental disorder
Evidence codes: IAGP association of genotype and phenotype

Genes annotated directly (2):
- HIVEP2 (HIVEP zinc finger 2): IAGP from ClinVar; IAGP from OMIM; IAGP from ClinVar PMID:23020937; 2 more
- QARS1 (glutaminyl-tRNA synthetase 1): IAGP from ClinVar PMID:24656866
